Disease: spermatogenic failure 2
Species: Xenopus tropicalis
Database: Alliance of Genome Resources disease annotations
Description: A spermatogenic failure that is characterized by azoospermia or severe oligozoospermia that has material basis in homozygous or compound heterozygous mutation in the MSH4 gene on chromosome 1p31.
Identifier: DOID:0070164
Synonyms: ASG; aspermiogenesis factor; SPGF2
Parent terms: is a autosomal dominant disease; is a spermatogenic failure
Evidence codes: IEA electronic annotation

Associated genes (1):
- msh4 (mutS homolog 4): implicated via orthology, IEA based on MSH4 (Hsa)
